Organism: Rattus norvegicus
Source: miEAA, GO Annotations indirect mature

microRNAs (6):
rno-miR-93-5p, rno-miR-9a-5p, rno-miR-34a-5p, rno-miR-140-5p, rno-miR-200a-3p, rno-miR-138-5p

microRNA set: positive regulation of adaptive immune response (GO:0002821)
